Organism: Homo sapiens
Source: Harmonizome dataset GO Biological Process Annotations 2023
Set type: biological process
Association: gene-biological process associations from curated gene annotations
Measurement: association by literature curation

Genes (23):
ZDHHC15, ZDHHC11B, ZDHHC6, ZDHHC4, ZDHHC20, ZDHHC1, ZDHHC9, ZDHHC19, ZDHHC23, ZDHHC12, GOLGA7, ZDHHC18, GOLGA7B, ZDHHC8, ZDHHC22, ZDHHC3, ZDHHC7, ZDHHC21, CLIP3, ZDHHC11, ZDHHC2, ZDHHC24, ZDHHC14

Set: peptidyl-S-diacylglycerol-L-cysteine biosynthetic process from peptidyl-cysteine
The modification of peptidyl-cysteine to form peptidyl-S-diacylglycerol-L-cysteine; the oleate and palmitate actually represent mixtures of saturated (generally at 3') and unsaturated (generally at 2') fatty acids. (Gene Ontology, GO_0018231)
Link: http://amigo.geneontology.org/amigo/term/GO_0018231
